# lipase activator activity

Organism: Homo sapiens
Source: Harmonizome dataset GO Molecular Function Annotations 2023
Set type: molecular function
Association: gene-molecular function associations from curated gene annotations
Measurement: association by literature curation

Increases the activity of a lipase, an enzyme that catalyzes of the hydrolysis of a lipid. (Gene Ontology, GO_0060229)

Genes (13):
- APOA5 (apolipoprotein A5)
- APOC2 (apolipoprotein C2)
- APOH (apolipoprotein H)
- ARHGAP6 (Rho GTPase activating protein 6)
- BTK (Bruton tyrosine kinase)
- CCL3 (C-C motif chemokine ligand 3)
- CCL5 (C-C motif chemokine ligand 5)
- CCL8 (C-C motif chemokine ligand 8)
- FYN (FYN proto-oncogene, Src family tyrosine kinase)
- GPIHBP1 (glycosylphosphatidylinositol anchored high density lipoprotein binding protein 1)
- LCK (LCK proto-oncogene, Src family tyrosine kinase)
- PDPK1 (3-phosphoinositide dependent protein kinase 1)
- SRC (SRC proto-oncogene, non-receptor tyrosine kinase)

Link: http://amigo.geneontology.org/amigo/term/GO:0060229
